# peptide receptor activity (GO:0001653)

Organism: Mus musculus
Source: miEAA, GO Annotations indirect mature

microRNAs (6):
mmu-miR-3065-5p, mmu-miR-3097-3p, mmu-miR-3076-3p, mmu-miR-1192, mmu-miR-654-5p, mmu-miR-495-3p
